Organism: Homo sapiens
Source: DSigDB
Evidence: ChEMBL activity

Targets (1):
- CYP2D6 (cytochrome P450 family 2 subfamily D member 6 (gene/pseudogene)): AC50 6309.57 nM; Potency 6309.6 nM

Compound: Dramamine
